Organism: Bos taurus
Source: Gene Ontology annotations
Aspect: cellular component
Evidence codes: IBA biological aspect of ancestor; IEA electronic annotation

Genes annotated directly (1):
- KCTD8 (potassium channel tetramerization domain containing 8): is active in, IBA; IEA

Genes annotated directly: is active in, IEA (9):
- CACNA1A (calcium voltage-gated channel subunit alpha1 A)
- CACNA2D1 (calcium voltage-gated channel auxiliary subunit alpha2delta 1)
- CACNA2D3 (calcium voltage-gated channel auxiliary subunit alpha2delta 3)
- CPLX3 (complexin 3)
- HCN1 (hyperpolarization activated cyclic nucleotide gated potassium channel 1)
- LPAR2 (lysophosphatidic acid receptor 2)
- NECTIN1 (nectin cell adhesion molecule 1)
- NTNG1 (netrin G1)
- NTNG2 (netrin G2)

Genes annotated directly: is active in, IBA (6):
- LRFN3 (leucine rich repeat and fibronectin type III domain containing 3)
- NRXN1 (neurexin 1)
- NTM (neurotrimin)
- OTOF (otoferlin)
- STX19 (syntaxin 19)
- STX1B (syntaxin 1B)

GO term: presynaptic active zone membrane
The membrane portion of the presynaptic active zone; it is the site where docking and fusion of synaptic vesicles occurs for the release of neurotransmitters.
Identifier: GO:0048787
Synonyms: active zone plasma membrane; active zone pre-synaptic plasma membrane; active zone presynaptic plasma membrane; pre-synaptic active zone membrane
Parent terms: is a synaptic membrane; part of presynaptic membrane; part of presynaptic active zone
